# 10-formyltetrahydrofolate biosynthetic process

Organism: Macaca mulatta
Source: Gene Ontology annotations
Aspect: biological process
Evidence codes: IEA electronic annotation

The chemical reactions and pathways resulting in the formation of 10-formyltetrahydrofolate, the formylated derivative of tetrahydrofolate.

Genes annotated directly (2):
- MTHFD1L (methylenetetrahydrofolate dehydrogenase (NADP+ dependent) 1 like): involved in, IEA
- MTHFD1 (methylenetetrahydrofolate dehydrogenase, cyclohydrolase and formyltetrahydrofolate synthetase 1): involved in, IEA

Identifier: GO:0009257
Synonyms: 10-formyl-THF biosynthesis; 10-formyl-THF biosynthetic process; 10-formyltetrahydrofolate anabolism; 10-formyltetrahydrofolate biosynthesis; 10-formyltetrahydrofolate formation; 10-formyltetrahydrofolate synthesis
Parent terms: is a 10-formyltetrahydrofolate metabolic process; is a dicarboxylic acid biosynthetic process; is a tetrahydrofolate biosynthetic process
